Tissue expression cluster 47: Testis - Mixed function
Homo sapiens, Human Protein Atlas

Genes (173):
GOLGA8K, CXorf58, GOLGA1, HEATR4, SPDYE1, SLC49A3, RMDN2, BTBD16, ENSG00000273554, BTBD18, ERG28, GARIN1A, SCML1, TEKTIP1, SPDYE16, LRRC69, ADCY10, C14orf39, OR7D2, C22orf23, TAS1R1, VRK3, CSNK2A2, MS4A14, SNTB2,
FAM9B, C1orf146, SPDYE5, MYCBPAP, C1QTNF9B, TPRX1, C12orf60, TMPRSS9, AKAP12, TEX12, UNC13B, MBD3L1, TEKT3, TSSK4, NOXRED1, MOCS3, ENSG00000257390, BTBD7, H1-6, GPC2, C21orf140, PTPN21, CCDC172, ANKRD53, WFDC3,
UBN2, INCA1, OBP2B, FBXO22, GDPD4, ZNF560, WDR20, ZNF891, GSC2, CYTH2, GOLGA6A, PFKFB4, DAZAP1, DNAH17, PHOSPHO1, CTDP1, UBTD1, OVOL3, KDM5B, TTC23L, APH1B, NPIPB7, SECISBP2, CTAGE8, GEMIN6,
CSNK1G1, ZC3H14, GSG1, PAQR9, CEP43, ENSG00000285749, MEI1, CPEB2, TAF1L, ERICH6B, GOLGA6C, SPDYE6, CXCL16, GAGE1, POTED, KRT72, AARD, ZFP42, CDRT15, POU4F2, C12orf71, SOX5, INSL6, NOTCH2NLR, ESPN,
CEP112, CRY1, SPDYE2, OLAH, SIRPD, KRTAP21-2, LONRF1, SLC45A2, ENDOV, POU5F2, COL25A1, REEP6, DAZ3, EBLN1, ZBTB48, TSSK3, GGTLC2, WDR88, AURKC, CYB5R2, STARD9, ABHD16B, GOLGA6B, OTUB2, CHODL,
NKAPL, GEMIN4, ZNF473, FAM9A, ARIH1, ACP4, ZNF646, CENPT, ZC3H11C, TMEM53, CDC14C, MOSPD3, TTLL5, CIMAP1C, USPL1, CLDN34, SLC6A16, C4orf36, ARMH2, METTL14, SPATA25, ZNF563, LRRIQ3, HSPA4L, DCST2,
ODF2, DCST1, TYSND1, NUB1, AHRR, SRY, NBPF6, IDE, RGPD2, EIF2S3B, STRA8, ZMYND15, TEX52, NUTM2G, RFPL4A, SPDYE2B, TRIM36, LYPD6B, OVCH1, OTOG, FBF1, SSX4B, C2orf42
